positive regulation of ribosomal protein gene transcription by RNA polymerase II
Candida albicans SC5314, Gene Ontology annotations

Any process that increases the frequency, rate or extent of the synthesis of RNA from ribosomal protein genes mediated by RNA polymerase II.

Identifier: GO:0060963
Synonyms: positive regulation of ribosomal protein gene transcription from RNA polymerase II promoter
Parent terms: is a positive regulation of transcription by RNA polymerase II; is a regulation of ribosomal protein gene transcription by RNA polymerase II
Aspect: biological process
Evidence codes: IBA biological aspect of ancestor; IMP mutant phenotype

Genes annotated directly (3):
- CAALFM_C207370WA (uncharacterized protein): involved in, IBA
- SFP1 (zinc-coordinating transcription factor): acts upstream of or within, IMP PMID:26087243
- HOT1: involved in, IBA
